# Vitamin B2 (riboflavin) metabolism

Organism: Homo sapiens
Source: Harmonizome dataset Reactome Pathways 2024
Set type: pathway
Association: protein-pathway associations from curated pathways
Measurement: association by literature curation

Genes (7):
- ACP5 (acid phosphatase 5, tartrate resistant)
- ENPP1 (ectonucleotide pyrophosphatase/phosphodiesterase 1)
- FLAD1 (flavin adenine dinucleotide synthetase 1)
- RFK (riboflavin kinase)
- SLC52A1 (solute carrier family 52 member 1)
- SLC52A2 (solute carrier family 52 member 2)
- SLC52A3 (solute carrier family 52 member 3)

Link: https://reactome.org/PathwayBrowser/#/R-HSA-196843
